Organism: Mus musculus
Source: miEAA, miRTarBase mature

microRNAs (4):
mmu-miR-24-3p, mmu-miR-34b-5p, mmu-miR-541-5p, mmu-miR-9-5p

microRNA set: Abcd1
